Organism: Mus musculus
Source: Alliance of Genome Resources disease annotations
Evidence codes: IEA electronic annotation

Associated genes (1):
- Trmu (tRNA 5-methylaminomethyl-2-thiouridylate methyltransferase): implicated via orthology, IEA based on SLM3 (Sce)

Disease: MERRF Syndrome
A mitochondrial encephalomyopathy characterized clinically by a mixed seizure disorder, myoclonus, progressive ataxia, spasticity, and a mild myopathy. Dysarthria, optic atrophy, growth retardation, deafness, and dementia may also occur. This condition tends to present in childhood and to be transmitted via maternal lineage. Muscle biopsies reveal ragged-red fibers and respiratory chain enzymatic defects. (From Adams et al., Principles of Neurology, 6th ed, p986)
Identifier: DOID:310
Synonyms: Fukuhara Disease; Fukuhara Syndrome; Merff Syndrome; MERRF; Myoclonic Epilepsy and Ragged Red Fibers; Myoclonic Epilepsy Associated with Ragged Red Fibers
Parent terms: is a syndrome; is a mitochondrial encephalomyopathy; is a progressive myoclonus epilepsy; is a Metabolic Brain Diseases, Inborn
